# scanning

Organism: Homo sapiens
Source: Harmonizome dataset GeneRIF Biological Term Annotations
Set type: biological term
Association: gene-biological term associations from literature-supported statements describing functions of genes
Measurement: association by literature curation

Genes (63):
ABCA4, ALX3, AMBP, APAF1, APP, AQP2, B2M, BACE1, BDKRB2, BRCA1, CACNA1A, CCR3, CD1D, CD2, CD244, CD38, CFTR, CHEK2, COL1A1, COL1A2, CRHR1, CRKL, CTNNA3, CTNNB1, CXCL16,
DDX3X, ELK1, EMP1, ESR1, FBN1, HBA1, HBA2, ICOS, INS, KCNH2, KCTD5, KISS1, MEFV, MIF4GD, MSH2, MSH6, MYC, NCSTN, NEWENTRY, NLGN4X, NOX1, P2RX1, PAH, PALS1, PERP,
PLAU, RAD51, RS1, SLC10A1, SLC34A3, TDP1, TLR2, TP53, TRA, TRB, TRPV1, UNG, ZNF652
